Organism: Mus musculus
Source: miEAA, miRPathDB GO Biological process mature

microRNAs (1):
- mmu-miR-3078-5p

microRNA set: B cell activation
